Susceptibility to respiratory infections associated with CD8alpha chain mutation
Homo sapiens, Orphanet rare diseases and associated genes

A rare primary immunodeficiency due to a defect in adaptive immunity characterized by the absence of CD8+ T cells with normal immunoglobulin and specific antibody titres in blood and susceptibility to recurrent respiratory bacterial and viral infections. Symptom severity range from fatal respiratory insufficiency to mild or asymptomatic phenotypes.

Identifier: ORPHA:169085
Parent terms: is a Combined immunodeficiency with low CD8 and normal CD4; is a Non-severe combined immunodeficiency

Associated genes (1):
- CD8A (CD8 subunit alpha): disease-causing germline mutation(s), PMID:11435463
